Organism: Homo sapiens
Source: HGNC gene groups

Members (54):
RPL31, RPL10L, RPL37, RPL18A, RPL35A, RPL39L, RPL9, RPL12, RPLP0, RPL15, RPL36, RPL7, RPL13A, RPL14, RPL4, RPL37A, RPL35, UBA52, RPL23A, RPLP1, RPL26, RPL8, RPL38, RPL36A, RPL19,
RPL3L, RPL22L1, RPL10A, RPL28, RPL29, RPL26L1, RPL39, RPL11, RPL27A, RPL36AL, RPL10, RPL3, RPL22, RPLP2, RPL24, RPL27, RPL17, RPL7A, RPL6, RPL7L1, RPL32, RPL34, RPL13, RPL23, RPL30,
RPL41, RPL18, RPL5, RPL21

Gene group: L ribosomal proteins (RPL)
Identifier: HGNC group 729
Parent terms: subgroup of Ribosomal proteins
